DYRK2
Homo sapiens, Harmonizome dataset PhosphoSitePlus Substrates of Kinases

dual-specificity tyrosine-(Y)-phosphorylation regulated kinase 2. DYRK2 belongs to a family of protein kinases whose members are presumed to be involved in cellular growth and/or development. The family is defined by structural similarity of their kinase domains and their capability to autophosphorylate on tyrosine residues. DYRK2 has demonstrated tyrosine autophosphorylation and catalyzed phosphorylation of histones H3 and H2B in vitro. Two isoforms of DYRK2 have been isolated. The predominant isoform, isoform 1, lacks a 5' terminal insert. [provided by RefSeq, Jul 2008] (NCBI Entrez Gene Database, 8445)

Link: http://www.ncbi.nlm.nih.gov/gene/8445
Set type: kinase
Association: substrate-kinase associations from low-throughput or high-throughput phosphoproteomics data
Measurement: association by data aggregation

Genes (12):
CARHSP1 CRMP1 DCX DPYSL2 DPYSL3 EIF4EBP1 GLI2 H3-3A KATNA1 MAPT SIAH2 TP53
